Smc3 (structural maintenance of chromosomes 3)
Mus musculus, TransmiR v3, ChIP-seq

Level 1: binding at a predicted promoter (302):
mmu-let-7i mmu-let-7k mmu-mir-101c mmu-mir-1199 mmu-mir-12178 mmu-mir-12184 mmu-mir-12188 mmu-mir-12191 mmu-mir-12192 mmu-mir-12193 mmu-mir-12196 mmu-mir-12199 mmu-mir-12200 mmu-mir-12201 mmu-mir-12202 mmu-mir-12206 mmu-mir-124-3 mmu-mir-1249 mmu-mir-124b mmu-mir-1258 mmu-mir-125b-1 mmu-mir-1264 mmu-mir-126a mmu-mir-126b mmu-mir-128-1
mmu-mir-129-1 mmu-mir-1298 mmu-mir-130a mmu-mir-130b mmu-mir-132 mmu-mir-133c mmu-mir-135b mmu-mir-136 mmu-mir-138-2 mmu-mir-139 mmu-mir-142b mmu-mir-143 mmu-mir-145a mmu-mir-146b mmu-mir-17 mmu-mir-1843a mmu-mir-185 mmu-mir-187 mmu-mir-188 mmu-mir-1893 mmu-mir-1898 mmu-mir-18a mmu-mir-1903 mmu-mir-1906-1 mmu-mir-190b
mmu-mir-191 mmu-mir-1911 mmu-mir-1912 mmu-mir-192 mmu-mir-1928 mmu-mir-1934 mmu-mir-193b mmu-mir-194-2 mmu-mir-1941 mmu-mir-1942 mmu-mir-1946b mmu-mir-195a mmu-mir-1963 mmu-mir-1968 mmu-mir-196a-1 mmu-mir-196a-2 mmu-mir-196b mmu-mir-1970c mmu-mir-1981 mmu-mir-1982 mmu-mir-19a mmu-mir-19b-1 mmu-mir-204 mmu-mir-20a mmu-mir-211
mmu-mir-212 mmu-mir-216a mmu-mir-217 mmu-mir-218-1 mmu-mir-218-2 mmu-mir-219a-2 mmu-mir-219b mmu-mir-21a mmu-mir-21c mmu-mir-22 mmu-mir-23a mmu-mir-24-2 mmu-mir-26a-2 mmu-mir-26b mmu-mir-27a mmu-mir-2861 mmu-mir-290b mmu-mir-292b mmu-mir-297a-1 mmu-mir-301b mmu-mir-3059 mmu-mir-3063 mmu-mir-3064 mmu-mir-3065 mmu-mir-3067
mmu-mir-3073b mmu-mir-3074-2 mmu-mir-3089 mmu-mir-3091 mmu-mir-3094 mmu-mir-3099 mmu-mir-30c-2 mmu-mir-3101 mmu-mir-3102 mmu-mir-3103 mmu-mir-3106 mmu-mir-328 mmu-mir-330 mmu-mir-344d-2 mmu-mir-3473c mmu-mir-3473d mmu-mir-3473f mmu-mir-3535 mmu-mir-3552 mmu-mir-3569 mmu-mir-362 mmu-mir-3620 mmu-mir-365-1 mmu-mir-365-2 mmu-mir-374b
mmu-mir-375 mmu-mir-3960 mmu-mir-3962 mmu-mir-3971 mmu-mir-421 mmu-mir-425 mmu-mir-432 mmu-mir-434 mmu-mir-448 mmu-mir-449a mmu-mir-449b mmu-mir-449c mmu-mir-466f-4 mmu-mir-466i mmu-mir-484 mmu-mir-497a mmu-mir-497b mmu-mir-500 mmu-mir-501 mmu-mir-505 mmu-mir-5100 mmu-mir-5104b mmu-mir-5106 mmu-mir-5112 mmu-mir-5113
mmu-mir-5124a mmu-mir-5128 mmu-mir-5130 mmu-mir-532 mmu-mir-546 mmu-mir-5615-1 mmu-mir-5616 mmu-mir-5620 mmu-mir-5624 mmu-mir-5626 mmu-mir-5627 mmu-mir-592 mmu-mir-615 mmu-mir-6236 mmu-mir-6352 mmu-mir-6353 mmu-mir-6367 mmu-mir-6372 mmu-mir-6374 mmu-mir-6376 mmu-mir-6380 mmu-mir-6385 mmu-mir-6391 mmu-mir-6396 mmu-mir-6397
mmu-mir-6399 mmu-mir-6405 mmu-mir-6409 mmu-mir-6414 mmu-mir-6516 mmu-mir-6537 mmu-mir-6539 mmu-mir-669n mmu-mir-674 mmu-mir-675 mmu-mir-684-2 mmu-mir-688 mmu-mir-6899 mmu-mir-6903 mmu-mir-6917 mmu-mir-6919 mmu-mir-692-1 mmu-mir-6920 mmu-mir-6921 mmu-mir-6922 mmu-mir-6926 mmu-mir-6928 mmu-mir-6930 mmu-mir-6935 mmu-mir-6936
mmu-mir-6939 mmu-mir-6940 mmu-mir-6944 mmu-mir-6946 mmu-mir-6948 mmu-mir-6951 mmu-mir-6956 mmu-mir-6957 mmu-mir-6959 mmu-mir-6960 mmu-mir-6962 mmu-mir-6968 mmu-mir-6973b mmu-mir-6974 mmu-mir-6977 mmu-mir-698 mmu-mir-6986 mmu-mir-6988 mmu-mir-6989 mmu-mir-6990 mmu-mir-6991 mmu-mir-6992 mmu-mir-6995 mmu-mir-7004 mmu-mir-7005
mmu-mir-7006 mmu-mir-7012 mmu-mir-7016 mmu-mir-7025 mmu-mir-7031 mmu-mir-7033 mmu-mir-7035 mmu-mir-7044 mmu-mir-7046 mmu-mir-7047 mmu-mir-7049 mmu-mir-7055 mmu-mir-7057 mmu-mir-7059 mmu-mir-706 mmu-mir-7062 mmu-mir-7064 mmu-mir-7066 mmu-mir-7067 mmu-mir-7077 mmu-mir-7078 mmu-mir-7080 mmu-mir-7084 mmu-mir-7089 mmu-mir-709
mmu-mir-7119 mmu-mir-718 mmu-mir-7212 mmu-mir-7215 mmu-mir-7218 mmu-mir-7223 mmu-mir-7226 mmu-mir-7227 mmu-mir-7235 mmu-mir-7240 mmu-mir-7578 mmu-mir-759 mmu-mir-760 mmu-mir-762 mmu-mir-764 mmu-mir-7648 mmu-mir-7652 mmu-mir-7653 mmu-mir-7656 mmu-mir-7670 mmu-mir-7671 mmu-mir-7672 mmu-mir-7676-2 mmu-mir-7678 mmu-mir-7685
mmu-mir-7687 mmu-mir-7688 mmu-mir-770 mmu-mir-7b mmu-mir-8091 mmu-mir-8099-1 mmu-mir-8100 mmu-mir-8103 mmu-mir-8105 mmu-mir-8109 mmu-mir-8112 mmu-mir-8114 mmu-mir-8115 mmu-mir-8116 mmu-mir-8117 mmu-mir-8118 mmu-mir-8119 mmu-mir-8120 mmu-mir-873a mmu-mir-874 mmu-mir-876 mmu-mir-9-2 mmu-mir-9-3 mmu-mir-92a-1 mmu-mir-92b
mmu-mir-9768 mmu-mir-9769

Level 2: binding at a promoter supported by high-throughput data (90):
- mmu-mir-8101
- mmu-mir-6945
- mmu-mir-5123
- mmu-mir-155
- mmu-let-7a-2
- mmu-mir-721
- mmu-mir-6958
- mmu-mir-5121
- mmu-mir-7053
- mmu-mir-7028
- mmu-mir-7015
- mmu-mir-6938
- mmu-mir-486b
- mmu-mir-1931
- mmu-mir-29c
- mmu-mir-3075
- mmu-mir-6418
- mmu-mir-7665
- mmu-mir-6907
- mmu-mir-6387
- mmu-mir-193a
- mmu-mir-7225
- mmu-mir-6541
- mmu-mir-1936
- mmu-mir-6902
- mmu-mir-7065
- mmu-mir-7023
- mmu-mir-6952
- mmu-mir-5122
- mmu-mir-1966
- mmu-mir-7022
- mmu-mir-6916
- mmu-mir-7037
- mmu-mir-1839
- mmu-mir-7002
- mmu-mir-455
- mmu-mir-6942
- mmu-mir-383
- mmu-mir-6984
- mmu-mir-1962
- mmu-mir-697
- mmu-mir-100
- mmu-mir-7090
- mmu-mir-8104
- mmu-mir-6966
- mmu-mir-3084-1
- mmu-mir-6898
- mmu-mir-6905
- mmu-mir-147
- mmu-mir-6967-2
- mmu-mir-6970
- mmu-mir-3473e
- mmu-mir-7026
- mmu-mir-8097
- mmu-mir-6914
- mmu-mir-6900
- mmu-mir-6896
- mmu-mir-7117
- mmu-mir-344i
- mmu-mir-6967-1
- mmu-mir-7115
- mmu-mir-7029
- mmu-mir-6931
- mmu-mir-701
- mmu-mir-6345
- mmu-mir-6915
- mmu-mir-142a
- mmu-mir-5132
- mmu-mir-1190
- mmu-mir-3060
- mmu-mir-6979
- mmu-mir-29b-2
- mmu-mir-7009
- mmu-mir-6904
- mmu-mir-6993
- mmu-mir-331
- mmu-mir-7019
- mmu-mir-6538
- mmu-mir-7660
- mmu-mir-1902
- mmu-mir-6999
- mmu-mir-5709
- mmu-mir-3087
- mmu-mir-1948
- mmu-mir-1957a
- mmu-mir-694
- mmu-mir-8098
- mmu-mir-6971
- mmu-mir-7243
- mmu-mir-3095
